GO term: hercynylcysteine sulfoxide lyase activity (ergothioneine-forming)
Species: Schizosaccharomyces pombe
Database: Gene Ontology annotations
Description: Catalysis of the reaction: hercynylcysteine sulfoxide + 2H+ = ergothioneine + pyruvate + ammonium.
Identifier: GO:1990411
Parent terms: is a carbon-sulfur lyase activity
Aspect: molecular function
Evidence codes: IBA biological aspect of ancestor; IEA electronic annotation; IMP mutant phenotype; ISS sequence or structural similarity

Genes annotated directly (1):
- egt2 (ergothioneine biosynthesis methyltransferase Egt2): enables, IMP PMID:24828577; ISS; IBA; IEA
